# SPI1 GM12891 HG19

Organism: Homo sapiens
Source: ChEA3, ENCODE ChIP-seq library
Content: genes bound by the factor in one ENCODE ChIP-seq experiment

Putative targets (986):
ABCB7, ABCG1, ABI1, ABT1, ACCS, ACOT8, ACP3, ACSM3, ACTA2, ACTB, ACTR3, ADAM28, ADAP2, ADGRG5, ADRB2, AFF3, AFG2B, AGPAT1, AGPAT4, AK9, AKAP17A, ALDH6A1, ALKBH3, ALKBH8, ALOX12P2,
ANAPC13, ANKLE1, ANKRD13A, ANKRD2, ANKRD34A, AOAH, AP1B1, AP1S2, AP2A1, AP4E1, APBB1IP, APEX2, APOBEC3B, APOBEC3C, APOBR, APPL2, AREG, ARF6, ARFIP2, ARFRP1, ARHGAP25, ARHGAP31, ARHGDIB, ARHGEF2, ARID3B,
ARL16, ARL2BP, ARMCX4, ARPC2, ARPC5, ARRB2, ASB7, ASCL1, ATG5, ATP13A1, ATP1A1, ATP5F1E, ATP6V0D1, ATP6V0E1, ATP6V1A, ATP6V1D, ATXN7L3B, AXDND1, AZI2, B3GNT6, B4GALT6, BANK1, BBS10, BBS4, BCL2A1,
BCL2L14, BFSP1, BIRC2, BIRC3, BNIP3L, BOC, BOD1, BTBD10, BTG1, BTK, C1RL, CAB39, CAMKV, CAMP, CAPS2, CASC3, CASP4, CBR4, CCDC121, CCDC126, CCDC13, CCDC137, CCDC28A, CCDC28B, CCDC33,
CCDC59, CCDC77, CCDC83, CCDC88B, CCL22, CCL4, CCL4L1, CCL4L2, CCN3, CCNG1, CCNI, CCR3, CCR7, CCRL2, CCT5, CCZ1, CD180, CD1C, CD1D, CD1E, CD28, CD300A, CD300C, CD300LD, CD37,
CD52, CD72, CD84, CD86, CDC26, CDC42, CDK1, CDK5RAP3, CDK7, CDKL3, CEACAM21, CENPP, CEP164, CEP20, CEP63, CEP97, CFAP263, CFAP53, CFL1, CFP, CGGBP1, CHAMP1, CHD9, CHERP, CHML,
CHMP1B, CHMP2B, CHPF2, CHRAC1, CHTF8, CIB1, CIITA, CIP2A, CLASRP, CLEC17A, CLEC4C, CLEC6A, CLEC7A, CLECL1, CLLU1, CLNK, CLP1, CLTA, CMC1, CMPK2, CMTR1, CNDP2, CNOT10, CNPPD1, CNPY3,
CNR2, CNST, COMMD6, COPS7A, COPS7B, CORO1C, COX16, COX6A1, COX7C, CRADD, CRCP, CREB1, CREB3, CRIP3, CSF2RB, CSGALNACT2, CSNK1A1, CSNK1G1, CTDNEP1, CTSS, CTU1, CUEDC1, CUEDC2, CWC22, CXCL16,
CXCR3, CYB5R5, CYBB, CYTH4, CYTOR, DALRD3, DANCR, DAPP1, DBNL, DCAF12, DCAF13, DCAF16, DCP2, DCTN5, DDI2, DDOST, DDX27, DEF6, DELE1, DENND1B, DEPDC5, DET1, DGKG, DGUOK, DHDDS,
DHX15, DHX36, DHX8, DIAPH2, DNAAF5, DNAJB9, DNAJC13, DNASE2, DOCK2, DOK2, DOP1A, DPEP2, DPY19L4, DRC3, DTX2, DUSP5, DYNC1I1, DYNC1I2, DYNLRB2, DYNLT2, DZIP3, E2F4, EDN1, EEA1, EEF1B2,
EFCAB11, EFCAB14, EFHD2, EHD3, EIF1AD, EIF5, EIF5A, EIPR1, ELF1, ELMO1, ELOVL1, ELP2, EMILIN2, EMP3, ENKUR, ENTR1, ERAP2, ERBIN, ERCC5, ERP29, ERV3-1, ETAA1, ETV6, EXOC7, EXOC8,
EXOSC9, F11R, FAM110A, FAM120AOS, FAM120B, FAM204A, FAM32A, FAM50B, FANCF, FANCI, FAS, FAU, FBXL9P, FBXO28, FBXO34, FBXO38, FBXW7, FCRL5, FCRL6, FGD2, FIG4, FKBP15, FLI1, FMNL3, FNTA,
FYCO1, G2E3, GABARAP, GALE, GALNT6, GANC, GATAD1, GBF1, GBP3, GCC2, GDAP2, GEN1, GGA1, GHRL, GIMAP2, GIMAP4, GIMAP5, GIT2, GLA, GLT8D1, GM2A, GMPPB, GNAI3, GNG2, GNGT2,
GNL2, GOLGA7, GOLGB1, GORASP2, GP1BA, GPA33, GPN1, GPN2, GPR132, GPR137B, GPR18, GPR31, GPR55, GRAP, GRAPL, GSR, GSTO2, GTF2F2, GTF2H1, GTPBP10, GTSF1, H2AC16, H2AC17, H2BC17, HAX1,
HCLS1, HDAC2, HDDC2, HEPH, HERC1, HERPUD1, HGS, HIGD2B, HLA-DRB5, HNRNPH2, HNRNPK, HNRNPUL2, HNRNPUL2-BSCL2, HOTAIRM1, HOXA1, HOXB5, HPS5, HSD17B11, HSD17B12, HSP90B1, HSPH1, ID3, IFITM1, IFNB1, IFRD1,
IFT56, IK, IKBKB, IKBKE, IKZF4, IL18BP, IL1B, IL23A, IL23R, IL2RA, IL6R, IL7, IL7R, INCENP, INPP5D, IPCEF1, IQGAP3, IRAG2, IRAK1, IRAK4, IREB2, IRF2BPL, IRF7, IRF9, ISG20L2,
ITFG2, ITGA4, ITGAL, ITGAM, ITGAV, ITGB7, JDP2, JKAMP, KAT5, KCNA2, KCNK13, KDM3B, KDM5A, KHNYN, KIAA0586, KIF18B, KIF3B, KLHL28, KLHL6, KLHL9, KNTC1, KPNA4, KRABD4, KRCC1, KYNU,
L3MBTL2, LACC1, LACTB, LACTB2, LAG3, LAMP1, LAPTM5, LCMT2, LCP1, LCP2, LEKR1, LGALS9, LGALS9B, LGALS9C, LILRA2, LILRA4, LILRB1, LILRB4, LINC00265, LINS1, LLPH, LMBRD2, LPGAT1, LRP10, LRRC25,
LRRC70, LRRK1, LSP1, LSR, LY86, LY96, LYL1, LYN, LYSMD1, M6PR, MACC1, MADD, MAGEH1, MAN1B1, MAP4K3, MAP9, MAPDA, MARCHF6, MBOAT4, MBTD1, MCL1, MCM5, MCM8, MED1, MED15,
MED8, MEIS2, METAP1, MFN2, MIEF1, MINDY1, MIR1538, MIR155HG, MIR191, MIR205HG, MIR223, MIR3160-1, MIR3160-2, MIR3175, MIR320A, MIR3652, MIR3655, MIR4453, MIR4453HG, MIR4493, MIR4645, MIR4651, MIR4657, MIR4736, MIR4738,
MIR4797, MIR718, MIRLET7A1, MIS18BP1, MLKL, MLXIP, MMRN2, MNDA, MOB1B, MON1B, MORC3, MORN1, MPEG1, MPV17, MR1, MRC2, MROCKI, MRPL1, MRPL49, MRPS24, MS4A1, MS4A4A, MS4A7, MSL1, MSL2,
MTF1, MTFR1L, MTIF3, MTMR14, MTMR9, MYBBP1A, MYBPH, MYD88, MYH9, MYO1G, MYOF, MZB1, NAA60, NAIF1, NAPG, NBPF11, NCAPG, NCEH1, NCF1, NCF1B, NCF1C, NCF2, NCF4, NCKAP1L, NDC1,
NDUFA2, NDUFAF3, NDUFS1, NECAP2, NEK2, NEK8, NFAT5, NFKB1, NFKBIE, NFYC, NGDN, NHLRC4, NHP2, NIBAN1, NIBAN3, NICN1, NMT1, NOL6, NOL8, NR1H3, NR3C1, NRBF2, NSMCE1, NTS, NUCB1,
NUDT22, NUP155, NVL, NXPE3, OAS1, OAS3, ODAD4, OLMALINC, OMA1, ORAI3, ORMDL2, OSBPL11, OSTF1, OTULIN, P2RX5, P2RX5-TAX1BP3, PABPC1, PACC1, PALB2, PANK3, PARG, PARP11, PATZ1, PAXBP1-AS1, PBX2,
PCED1B, PCF11, PCNP, PDCD1, PDCD1LG2, PDLIM2, PDXK, PEX26, PEX7, PFDN5, PGAP3, PGGT1B, PHACTR4, PHF14, PICALM, PIGM, PIH1D1, PIK3AP1, PIK3CD, PIK3CG, PKIB, PLA2G2D, PLA2G4A, PLD4, PLEK,
PLPP6, PLSCR1, PMFBP1, PML, PMPCA, PMS2P2, PMS2P5, POLD4, POLR2G, POLR3D, POLR3GL, POMP, PON2, POR, PPIL2, PPIP5K1, PPM1F, PPP1R7, PPP4R3B, PRAME, PRDM1, PRIM2, PRKAA1, PRKAB1, PRKRIP1,
PRMT7, PROS1, PRPF4, PRR14L, PRTN3, PRUNE1, PSD4, PSENEN, PSMA3, PSMB10, PSMB3, PSMB5, PSMB8, PSMD7, PTPRC, PYROXD2, QPCTL, RAB33B, RAB3GAP2, RAB5A, RAB5C, RAB7A, RAB8A, RABGEF1, RAC1,
RAC2, RAD51, RAD52, RASGRP4, RB1, RB1CC1, RBBP5, RBM34, RBM47, RBM4B, RER1, RERG, RFC5, RFTN1, RGS14, RGS18, RGS19, RHOG, RILPL2, RINL, RINT1, RIPOR2, RMI1, RNASE6, RND1,
RNF150, RNF168, RNF20, RNF4, RP2, RPAP3, RPE, RPL17, RPL23, RPL28, RPL36A, RPL36A-HNRNPH2, RPL37, RPL37A, RPL4, RPL7, RPS15, RPS17, RPS19, RPS19BP1, RPS25, RPS3, RPS3A, RPS6, RRN3P3,
RRP12, RRP7A, RSL1D1, RSPH14, RSRC2, RTCA, RTN4, RUMY2, RUNX1, RWDD4, RYR1, SAMD9, SAMD9L, SAMSN1, SARNP, SART3, SCFD2, SCG3, SCIMP, SCNM1, SCO1, SDHAF1, SDHAF3, SDHD, SDS,
SELPLG, SEMA3A, SENP7, SEPTIN1, SERINC1, SETDB1, SEZ6L, SH2B3, SH2D3C, SHQ1, SIGLEC10, SIGLEC12, SIGLEC6, SIPA1L3, SIRPB1, SIRPG, SKP2, SLA2, SLAMF6, SLAMF7, SLC12A4, SLC25A17, SLC25A32, SLC2A5, SLC30A6,
SLC35B2, SLC37A2, SLC38A10, SLC67A2, SLC7A6OS, SLX4, SMAGP, SMARCA4, SMARCAL1, SMC6, SMG1, SMG7-AS1, SMUG1, SNORA71E, SNORD11B, SNORD52, SNX10, SP100, SP110, SP140L, SPA17, SPAG1, SPATC1, SPG21, SPRED2,
SPRR2A, SRFBP1, SRSF2, ST14, STAP1, STK11IP, STK4, STRADA, SUMO1, SUPT4H1, SYK, SYNJ1, SYT11, SZT2, TAF5, TAF7, TAGAP, TAL2, TANK, TBC1D10C, TBCC, TBCCD1, TCP1, TDP1, TENT2,
TESK2, TESPA1, TFB1M, TFB2M, TFEC, TFG, THAP2, THAP5, THAP9, TICAM2, TIGD3, TIMELESS, TIMM10B, TIMM23, TIMM8B, TIMM9, TIPARP, TLN1, TLR4, TM9SF1, TMBIM6, TMCO1, TMEM116, TMEM119, TMEM154,
TMEM156, TMEM165, TMEM208, TMEM33, TMEM39A, TMEM62, TMOD4, TMPO, TMPPE, TMX1, TNFRSF10A, TNFSF10, TNFSF13, TNFSF13B, TOGARAM1, TOP3A, TOR1B, TPD52L2, TRAF3IP3, TRAPPC11, TRAPPC12, TRAPPC4, TRAPPC8, TREML2, TRIM33,
TRIM38, TRMT6, TRPT1, TRPV2, TRUB1, TSEN34, TSLIG1, TTC1, TTC9C, TTF1, TUSC2, TWF1, TXNIP, U2AF1L4, UBAC2-AS1, UBAP2L, UBE2E1, UBL7, UBLCP1, UBR7, UBXN1, UBXN8, UCA1, UFC1, UGGT1,
UGT3A1, UHRF2, UNC119, UNC93B1, UPF2, UPRT, USE1, USF1, USP10, UTP4, VAC14, VAMP8, VAV1, VCPIP1, VNN2, VPS13C, VPS25, VPS41, VPS8, VTA1, VTRNA2-1, WASF2, WBP2, WDFY4, WDR25,
WDR3, WDR43, WDR90, WFDC10A, WSCD2, XKR7, XKR9, XRN2, YBEY, YRDC, YTHDF3, YWHAB, ZBED11, ZBTB1, ZBTB5, ZBTB6, ZC3H11A, ZDHHC5, ZFC3H1, ZFP36L1, ZFP37, ZFYVE26, ZNF175, ZNF182, ZNF224,
ZNF225, ZNF226, ZNF230, ZNF234, ZNF235, ZNF264, ZNF284, ZNF333, ZNF350, ZNF45, ZNF460, ZNF484, ZNF485, ZNF490, ZNF506, ZNF512, ZNF564, ZNF597, ZNF646, ZNF655, ZNF668, ZNF675, ZNF684, ZNF709, ZNF710,
ZNF766, ZNF775, ZNF780A, ZNF788P, ZNF791, ZNF81, ZNF93, ZRANB2, ZSWIM3, ZSWIM6, ZUP1
